Organism: Homo sapiens
Source: miEAA, NPInter mature

microRNAs (23):
hsa-miR-30c-1-3p, hsa-miR-3163, hsa-miR-129-2-3p, hsa-miR-3140-3p, hsa-miR-340-3p, hsa-miR-29b-2-5p, hsa-miR-29a-3p, hsa-miR-19b-1-5p, hsa-miR-19a-3p, hsa-miR-19b-2-5p, hsa-miR-223-3p, hsa-miR-29c-3p, hsa-miR-30e-3p, hsa-miR-3185, hsa-miR-186-3p, hsa-miR-30a-3p, hsa-miR-3171, hsa-miR-3127-5p, hsa-miR-138-2-3p, hsa-miR-30b-3p, hsa-miR-3119, hsa-miR-3133, hsa-miR-30d-3p

microRNA set: FZD10
